Organism: Candidozyma auris
Source: Gene Ontology annotations
Aspect: cellular component
Evidence codes: IEA electronic annotation

Genes annotated directly (1):
- CDC10 (septin CDC10): located in, IEA

GO term: mating projection septin ring
A septin ring, i.e. a ring-shaped structure composed of septins and septin-associated proteins, located at the neck of a shmoo (mating projection). The septin ring in the neck of a shmoo may act as a barrier to localize mating factors in the shmoo tip.
Identifier: GO:0032175
Parent terms: is a septin ring; part of mating projection
